L-glutamine biosynthetic process
Arabidopsis thaliana, Gene Ontology annotations

The chemical reactions and pathways resulting in the formation of L-glutamine.

Identifier: GO:1901704
Synonyms: L-glutamine anabolism; L-glutamine biosynthesis; L-glutamine formation; L-glutamine synthesis
Parent terms: is a L-glutamine metabolic process; is a glutamate family amino acid biosynthetic process
Aspect: biological process
Evidence codes: IBA biological aspect of ancestor; IEA electronic annotation

Genes annotated directly (1):
- NodGS (nodulin/glutamine synthase-like protein): involved in, IEA

Genes annotated directly: involved in, IEA; IBA (6):
GLN1.3, GLN1;4, GLN1;5, GS2, GSR 1, GSR2
